DNA recombination variant
Caenorhabditis elegans, WormBase phenotype annotations

Variations in the process by which a new genotype is formed by reassortment of genes resulting in gene combinations different from those that were present in the parents, compared to control.

Identifier: WBPhenotype:0000742
Parent terms: is a DNA metabolism variant

Genes whose perturbation gives this phenotype (11):
- brc-1 (Breast cancer type 1 susceptibility protein homolog;RING-type E3 ubiquitin transferase BRCA1): (allele) WBPaper00042018
- exo-1 (Exonuclease 1): (allele) WBPaper00042018
- him-1 (Structural maintenance of chromosomes protein 1): (allele) WBPaper00000179
- him-3 (HORMA domain-containing protein): (allele) WB:WBVar00143865
- him-5 (High Incidence of Males (increased X chromosome loss)): (allele) WBPaper00000179
- him-8 (C2H2-type domain-containing protein): (allele) WBPaper00000179
- rad-4: (allele) WBPaper00000565
- rec-1 (uncharacterized protein): (allele) WBPaper00048558; (allele) WB:WBVar00241753
- umps-1 (Orotidine 5'-phosphate decarboxylase): (allele) WBPaper00000565
- xnd-1 (X chromosome NonDisjunction factor): (RNAi) WBPaper00037683
- zhp-3 (Zip homologous protein 3): (allele) WBPaper00032296
